# positive regulation of aldosterone biosynthetic process

Organism: Macaca mulatta
Source: Gene Ontology annotations
Aspect: biological process
Evidence codes: IEA electronic annotation

Any process that activates or increases the frequency, rate or extent of the chemical reactions and pathways resulting in the formation of aldosterone.

Genes annotated directly (2):
- WNT4 (Wnt family member 4): involved in, IEA
- BMP6 (bone morphogenetic protein 6): involved in, IEA

Identifier: GO:0032349
Synonyms: up regulation of aldosterone biosynthetic process; up-regulation of aldosterone biosynthetic process; upregulation of aldosterone biosynthetic process
Parent terms: is a regulation of aldosterone biosynthetic process; is a positive regulation of steroid hormone biosynthetic process; is a positive regulation of alcohol biosynthetic process
Regulates: positively regulates aldosterone biosynthetic process
